Organism: Homo sapiens
Source: Harmonizome dataset DisGeNET Gene-Phenotype Associations
Set type: phenotype
Association: gene-phenotype associations curated from genetic association studies
Measurement: genetic association by data aggregation from genome-wide association and other genetic association studies

Genes (18):
KLHL24, NOTCH1, TP63, COL7A1, KRT74, IKBKG, KIF1A, WNT10A, NECTIN1, RETREG1, SMARCE1, RUNX2, SCN9A, GJB6, RAB7A, WNK1, GJB2, KRT14

Set: Dystrophic Toenail
Toenail changes apart from changes of the color of the toenail (nail dyschromia) that involve partial or complete disruption of the various keratinous layers of the nail plate. (Human Phenotype Ontology, HP_0001810)
Link: https://www.disgenet.org/browser/0/1/0/C1833225
